Organism: Homo sapiens
Source: miEAA, miRTarBase mature

microRNAs (5):
hsa-miR-182-5p, hsa-miR-192-5p, hsa-miR-215-5p, hsa-miR-23a-5p, hsa-miR-30a-5p

microRNA set: ATF1
